# positive regulation of interleukin-18 production

Organism: Sus scrofa
Source: Gene Ontology annotations
Aspect: biological process
Evidence codes: IEA electronic annotation

Any process that activates or increases the frequency, rate, or extent of interleukin-18 production.

Genes annotated directly (1):
- TLR9 (toll like receptor 9): involved in, IEA

Identifier: GO:0032741
Synonyms: positive regulation of IL-18 production; up regulation of interleukin-18 production; up-regulation of interleukin-18 production; upregulation of interleukin-18 production
Parent terms: is a positive regulation of cytokine production; is a regulation of interleukin-18 production
Regulates: positively regulates interleukin-18 production
